Set: TG(16:0/20:4(5Z,8Z,11Z,14Z)/24:1(15Z))
Species: Homo sapiens
Database: Harmonizome dataset HMDB Metabolites of Enzymes
Link: http://www.hmdb.ca/metabolites/HMDB44373
Set type: metabolite
Association: protein-metabolite associations by manual literature curation
Measurement: association by literature curation

Genes (34):
PNLIPRP1 MGLL APOA4 SLC27A1 LPL PNLIPRP2 MOGAT1 LIPE MOGAT2 LIPG PNLIP CD36 APOE APOA1 PLB1 LIPC PNPLA3 CPT2 CEL MOGAT3 MTTP CPT1A DGAT1 P4HB LIPF
DGAT2 APOA5 CES1 CPT1B APOB PNPLA4 LIPA CETP APOC3
